Organism: Homo sapiens
Source: Enrichr library DepMap WG CRISPR Screens Broad CellLines 2019
Set type: genes whose CRISPR knockout reduces the fitness of a cancer cell line
Resource: https://depmap.org/

Genes (312):
RSAD1, MRM2, FOSL1, TRMT61A, KMT2D, PSME3, NSMCE4A, GABPB1, CWC25, TEPSIN, PRAMEF5, GOLGA6L10, ATP6V0D1, NCOA4, CCDC6, HCRTR1, TBC1D28, GTF3C3, PDCL, GLRX3, RHEB, OR3A3, TRNP1, DNAJA1, USP6,
PRKAR2A, ELMO2, ATPAF2, RANBP3, PSMD9, UBE2C, KRT17, ENSA, MZT2A, TWF1, ENKD1, WDR48, PLEKHN1, CKS1B, SCAF4, CTC1, ARPC2, SMARCA4, KLF16, SLC4A5, SPTLC2, ELOVL1, DIDO1, OR8A1, NDUFA9,
TEKT2, MRPL23, TP53TG3C, HPCA, SLC4A1AP, STN1, VPS4A, PIGS, STRA13, NR0B2, DDI2, HSPA13, C3orf38, GATC, EXOC2, ILK, TAF1A, EPC2, TAF3, SLC3A2, TRMT10C, MAPKAP1, KIF20A, PXN, CCDC144A,
NPIPB5, LMNA, CHTF18, NDUFS8, DVL1, DPF2, NPIPA5, ARHGEF7, LEMD2, GPAT2, WARS2, ZNF511, TUBD1, MTERF4, TBC1D29P, OTX1, HEATR3, ARID1A, PUM1, CHTOP, HERC2, KIF18B, TBL1XR1, LARP1, ATP5MC1,
NFATC2IP, NDUFS3, GID4, DSCC1, MRPL22, CTDSP2, H2AC18, MAEA, BRIP1, ARF6, HAPLN2, NSUN4, COG6, EGLN1, MEMO1, COX11, LCE1E, OXSM, PRKCZ, PEF1, TMEM127, SSB, RPUSD4, RAB18, PHF23,
NDUFB3, TBC1D20, NAGLU, STAMBP, ARMC5, PICALM, POLG, SLX4, RAC3, DYNC1LI2, OVCA2, SLC25A37, TRIM49C, EIF5AL1, SOX15, RBM15, RPL26L1, SPDYE1, MRPL51, PRAMEF12, DPH1, INO80B, RNF25, LIMS1, OPA1,
EPC1, PTPN1, NDUFAF7, MIB1, AAAS, PRAMEF17, CHRNG, MRPL46, TUBA4A, TRIT1, ESPN, DCPS, CTDNEP1, ATP5F1A, ELP4, CEP68, SLC16A1, OR2A1, KIFC1, SCRN2, ANKRD11, RBM4, ACTR3, POTEI, KCTD10,
SLX1A, TMEM240, MRPL30, SLC35G6, FCHO2, DYNLT1, ATP5MG, CRK, GOLGA8N, RPIA, DPH2, BRAT1, AP2B1, LCMT1, WRAP53, UBE4B, INTS12, SPTSSA, GTF2H2, FBXO42, CCNL2, AGFG1, ACD, TMEM208, SOCS3,
WDR83, LSM10, DMRTA2, PTCD1, COA6, PTAR1, CYFIP1, ITGAV, SLC2A1, CTU1, JUN, ALG8, KRT16, BOD1L1, DPPA2, XYLT2, GNB1, SAMD4A, PKN2, KDSR, PAK2, NCOR1, KRTAP10-9, UPF3A, MXRA7,
H2BC3, HS6ST1, COQ7, PCNX3, CTAGE9, TBP, CBLN1, E2F3, C17orf58, FOXM1, PABIR1, NDUFA10, PMM2, VCL, ACLY, DDX17, YPEL1, KPNA6, CCDC144NL, MRPL47, SH3GL1, RAB35, TM7SF2, POLE3, PTMA,
MINDY1, FLII, LINC02875, MTF1, C19orf25, GABARAP, FOXK1, STEAP3, BRD8, FGFR1OP2, ACACA, DDX19B, PPP6R3, KRTAP5-9, NUP50, CS, ZNF232, ZDHHC7, HNRNPA2B1, CHLSN, ATP5PD, USP1, COG7, UBE2S, KIF2C,
CDC42SE1, WWTR1, ATMIN, TLCD1, BCCIP, FAAP20, KRTAP21-1, MTG1, OR1E2, INPP5K, NDUFS1, TSSK3, C16orf86, VPS72, EMC6, KCTD11, KRTAP4-7, MRPL44, TMEM167A, YTHDF2, ZC3H13, UCN, TVP23C, UBALD1, TNS3,
PI4KB, SMARCC1, CLDN7, UTP6, GPR61, ATP5PO, BOLA2, CD2BP2, SMCR8, SLMAP, DERL2, OGFOD1

Gene list: BT-549
